Disease: visual impairment and progressive phthisis bulbi
Species: Homo sapiens
Database: Rat Genome Database disease ontology annotations
Description: An eye disease that is characterized by poor vision at birth, with development of bilateral phthisis by adulthood and that has material basis in homozygous mutation in the MARK3 gene on chromosome 14q3.
Identifier: DOID:0070356
Synonyms: MARK3-RELATED CONDITION; VIPB
Parent terms: is a autosomal recessive disease; is a Vision Disorders
Evidence codes: IAGP association of genotype and phenotype

Genes annotated directly (1):
- MARK3 (microtubule affinity regulating kinase 3): IAGP from ClinVar; IAGP from OMIM; IAGP from ClinVar PMID:25741868
